# Epidermis cell, Skin

Organism: Homo sapiens
Source: CellMarker 2.0
Tissue: Skin
Condition: normal

Marker genes (2):
- WNT6 (Wnt family member 6): experiment (PMID 32494013)
- KRT19 (keratin 19): experiment (PMID 32494013)

Papers: Hair-bearing human skin generated entirely from pluripotent stem cells. Nature 2020 (PMID 32494013)
